# Breast_Zucchi04_50genes_down-regulated_INV_MET

Organism: Homo sapiens
Source: GeneSigDB
Tissue: Breast
Study organism: Human
Platform: SAGE
Source paper: PMID 15608061, Table11

Table 1. Selection of the 50 genes most down-regulated in the INV and/or MET libraries with respect to the Br_N library from normal mammary epithelium The frequency for each tag is given for a 10 000-tag library. Asterisks refer to tags whose /P/ value is not statistically significant in one of the libraries.  The complete data are published in Tables 3-8. Proc Natl Acad Sci U S A. 2004 December 28; 101

Genes (42):
- ACTG1 (actin gamma 1)
- ANXA1 (annexin A1)
- AREG (amphiregulin)
- BAP1 (BRCA1 associated deubiquitinase 1)
- CCL20 (C-C motif chemokine ligand 20)
- CLDN4 (claudin 4)
- CST3 (cystatin C)
- CXCL1 (C-X-C motif chemokine ligand 1)
- CXCL2 (C-X-C motif chemokine ligand 2)
- CXCL3 (C-X-C motif chemokine ligand 3)
- CXCL6 (C-X-C motif chemokine ligand 6)
- CXCL8 (C-X-C motif chemokine ligand 8)
- DDB1 (damage specific DNA binding protein 1)
- DDX5 (DEAD-box helicase 5)
- EIF4A1 (eukaryotic translation initiation factor 4A1)
- GADD45B (growth arrest and DNA damage inducible beta)
- HMGN1 (high mobility group nucleosome binding domain 1)
- IL6 (interleukin 6)
- JUNB (JunB proto-oncogene, AP-1 transcription factor subunit)
- JUND (JunD proto-oncogene, AP-1 transcription factor subunit)
- KRT6B (keratin 6B)
- KRT7 (keratin 7)
- LGALS3 (galectin 3)
- LIF (LIF interleukin 6 family cytokine)
- LMNA (lamin A/C)
- PDCD5 (programmed cell death 5)
- PDLIM1 (PDZ and LIM domain 1)
- PFN1 (profilin 1)
- PICALM (phosphatidylinositol binding clathrin assembly protein)
- PNRC1 (proline rich nuclear receptor coactivator 1)
- PPM1G (protein phosphatase, Mg2+/Mn2+ dependent 1G)
- RASD1 (ras related dexamethasone induced 1)
- SCGB1D2 (secretoglobin family 1D member 2)
- SEC61B (SEC61 translocon subunit beta)
- SEMA3B (semaphorin 3B)
- SOD2 (superoxide dismutase 2)
- ST13 (ST13 Hsp70 interacting protein)
- STRN4 (striatin 4)
- TACSTD2 (tumor associated calcium signal transducer 2)
- TM4SF1 (transmembrane 4 L six family member 1)
- YWHAE (tyrosine 3-monooxygenase/tryptophan 5-monooxygenase activation protein epsilon)
- ZYX (zyxin)
